Cardiomyopathy, Dilated
Homo sapiens, Harmonizome dataset GAD Gene-Disease Associations

Association: gene-disease associations curated from genetic association studies
Measurement: genetic association by data aggregation from genome-wide association and other genetic association studies

Genes (19):
- MYL2 (myosin light chain 2)
- TNNI3 (troponin I3, cardiac type)
- MYL3 (myosin light chain 3)
- TNF (tumor necrosis factor)
- MYBPC3 (myosin binding protein C3)
- HSPB6 (heat shock protein family B (small) member 6)
- BAG3 (BAG cochaperone 3)
- RTN4 (reticulon 4)
- PLN (phospholamban)
- ACTC1 (actin alpha cardiac muscle 1)
- TTN (titin)
- NFKB1 (nuclear factor kappa B subunit 1)
- GPX1 (glutathione peroxidase 1)
- ZBTB17 (zinc finger and BTB domain containing 17)
- CSRP3 (cysteine and glycine rich protein 3)
- TPM1 (tropomyosin 1)
- TNNT2 (troponin T2, cardiac type)
- MYH7 (myosin heavy chain 7)
- IL23R (interleukin 23 receptor)
